GO term: phosphatidylinositol binding
Species: Gallus gallus
Database: Gene Ontology annotations
Description: Binding to an inositol-containing glycerophospholipid, i.e. phosphatidylinositol (PtdIns) and its phosphorylated derivatives.
Identifier: GO:0035091
Synonyms: phosphoinositide binding
Parent terms: is a anion binding
Aspect: molecular function
Evidence codes: EXP inferred from experiment; IBA biological aspect of ancestor; IEA electronic annotation; ISS sequence or structural similarity

Genes annotated directly (2):
- RAG2 (recombination activating gene 2): enables, IEA; ISS
- TRPV4 (transient receptor potential cation channel subfamily V member 4): enables, EXP PMID:30244966

Genes annotated directly: enables, IEA (67):
A0A8V0YRI6, APPL2, ARHGAP33, BCAS3, CCDC88A, DOK7, EXOC8, FES, GGA1, GGA2, GGA3, GRAMD2, GRB7, HGS, HIP1, HIP1R, HS1BP3, INTU, MCF2L, MREG, MYO1E, NCF1C, NCF4, NISCH, NOXO1,
NUMA1, PASK, PHF12, PIK3C2A, PIK3C2B, PIK3C2G, PLD1, PXDC1, PXK, RPS6KC1, SBF2, SGK3, SH3PXD2A, SH3PXD2B, SLC9A3, SNX10, SNX11, SNX12, SNX17, SNX2, SNX20, SNX21, SNX22, SNX24, SNX27,
SNX29, SNX3, SNX30, SNX32, SNX4, SNX7, SNX8, SNX9, STAM, STAM2, TNFAIP8L3, TOM1, TOM1L1, TOM1L2, WDPCP, ZCCHC14, ZCCHC2

Genes annotated directly: enables, IBA (8):
ESYT1, ESYT3, PARD3B, PITPNA, PITPNC1L, PITPNM2, PLEKHF1, PLEKHF2

Genes annotated directly: enables, IEA; IBA (9):
SNX16, SNX13, SNX19, SNX25, SNX18, SNX14, SNX5, SNX1, SNX33

Genes annotated directly: enables, IBA; IEA (8):
PITPNM1, ITPR1, PITPNC1, ITPR2, C2CD2L, PITPNB, ITPR3, SH3YL1
